GO term: protein folding chaperone
Species: Candidozyma auris
Database: Gene Ontology annotations
Description: Binding to a protein or a protein-containing complex to assist the protein folding process.
Identifier: GO:0044183
Synonyms: protein binding involved in protein folding
Parent terms: is a molecular_function
Child terms with annotated genes: ATP-dependent protein folding chaperone (18)
Aspect: molecular function
Evidence codes: IEA electronic annotation

Genes annotated directly (2):
- B9J08_002967: enables, IEA
- B9J08_005400: enables, IEA

Further genes annotated to more specific terms (18):
- B9J08_000102
- B9J08_000264
- B9J08_000276
- B9J08_000483
- B9J08_001136
- B9J08_001271
- B9J08_001461
- B9J08_001910
- B9J08_002212
- B9J08_002819
- B9J08_003079
- B9J08_003364
- B9J08_003771
- B9J08_004217
- B9J08_004338
- B9J08_004992
- HSP60 (chaperone ATPase HSP60)
- HSP90 (Hsp90 family chaperone HSP82)
